Renal hypoplasia/aplasia
Homo sapiens, DisGeNET, all sources

UMLS: C1857453
Class: Finding

Score 0.1 to 0.3 (73):
APC, BRCA1, BRCA2, DHCR7, ATN1, ERCC4, EVC, EYA1, FANCA, FANCC, FANCD2, FANCE, FANCB, FANCF, FANCG, FLII, GLI1, LHX1, LRP4, MEOX1, PAX1, PKHD1, RAD51, RAD51C, RAP1A,
RAP1B, DPF2, SIX1, SMARCA4, SMARCB1, SMARCC2, SMARCE1, SOX4, SOX11, HNF1B, KDM6A, XRCC2, KMT2D, MKKS, NAA10, ARID1A, TP63, GDF3, CD96, SF3B4, MAD2L2, DEAF1, RAI1, IQSEC2, GPKOW,
UBE2T, DYNC2LI1, RIPK4, BCOR, FANCL, RFWD3, FANCI, SALL4, ARID1B, FANCM, PORCN, PALB2, FRAS1, BRIP1, SLX4, EVC2, B3GLCT, SIX5, ARX, ARID2, DZIP1L, FREM2, GDF6
